Organism: Homo sapiens
Source: DISEASES (Jensen lab), knowledge channel; confidence from 1 to 5

Genes annotated directly (3):
- PKD1 (polycystin 1, transient receptor potential channel interacting): confidence 5, MedlinePlus
- PKHD1 (PKHD1 ciliary IPT domain containing fibrocystin/polyductin): confidence 5, MedlinePlus
- PKD2 (polycystin 2, transient receptor potential cation channel): confidence 5, MedlinePlus

Genes annotated directly: confidence 5, MedlinePlus | confidence 4, UniProtKB-KW (13):
- ZNF423 (zinc finger protein 423)
- ANKS6 (ankyrin repeat and sterile alpha motif domain containing 6)
- NPHP1 (nephrocystin 1)
- WDR19 (WD repeat domain 19)
- GLIS2 (GLIS family zinc finger 2)
- NPHP4 (nephrocystin 4)
- TMEM67 (transmembrane protein 67)
- TTC21B (tetratricopeptide repeat domain 21B)
- CEP164 (centrosomal protein 164)
- NPHP3 (nephrocystin 3)
- CEP83 (centrosomal protein 83)
- NEK8 (NIMA related kinase 8)
- INVS (inversin)

Genes annotated directly: confidence 4, UniProtKB-KW (9):
IQCB1 SLC41A1 CEP290 SDCCAG8 XPNPEP3 MAPKBP1 DCDC2 IFT54 UMOD

Term: ICD10:Q6
